Compounds and their targets, Probes & Drugs
Organism: Homo sapiens
Each line gives the genes, then the name.

TRPV1 (cellular pActivity 5.92) -> PD216915
TRPV1 (cellular pActivity 5.93) -> MSP-3
TRPV1 (cellular pActivity 6.0) -> WAY-356671
TRPV1 (cellular pActivity 6.01) -> PD182295
TRPV1 (cellular pActivity 6.05) -> PD182300
TRPV1 (cellular pActivity 6.12) -> PD187128
TRPV1 (cellular pActivity 6.13) -> PD187126
TRPV1 (cellular pActivity 6.22) -> PD182150
TRPV1 (cellular pActivity 6.26) -> PD229476
TRPV1 (cellular pActivity 6.36) -> PD182109
TRPV1 (cellular pActivity 6.38) -> PD182108
TRPV1 (cellular pActivity 6.48) -> PD178166
TRPV1 (cellular pActivity 6.48) -> PD186910
TRPV1 (cellular pActivity 6.49) -> PD217926
TRPV1 (cellular pActivity 6.52) -> PD093174
TRPV1 (cellular pActivity 6.54) -> PD093164
TRPV1 (cellular pActivity 6.55) -> PD186909
TRPV1 (cellular pActivity 6.56) -> PD093160
TRPV1 (cellular pActivity 6.57) -> N-Vanillyldecanamide
TRPV1 (cellular pActivity 6.68) -> WAY-350627
TRPV1 (cellular pActivity 6.77) -> PD182187
TRPV1 (cellular pActivity 6.85) -> PD228080
TRPV1 (cellular pActivity 6.96) -> PD093158
TRPV1 (cellular pActivity 6.96) -> PD182110
TRPV1 (cellular pActivity 6.99) -> PD093665
TRPV1 (cellular pActivity 7.06) -> PD182329
TRPV1 (cellular pActivity 7.07) -> PD216898
TRPV1 (cellular pActivity 7.12) -> PD181860
TRPV1 (cellular pActivity 7.13) -> PD181844
TRPV1 (cellular pActivity 7.19) -> PMID25666693-Compound-4
TRPV1 (cellular pActivity 7.23) -> PD181876
TRPV1 (cellular pActivity 7.25) -> PMID25666693-Compound-36
TRPV1 (cellular pActivity 7.27) -> PD181877
TRPV1 (cellular pActivity 7.29) -> PD178093
TRPV1 (cellular pActivity 7.32) -> PMID25666693-Compound-33
TRPV1 (cellular pActivity 7.36) -> PD093170
TRPV1 (cellular pActivity 7.39) -> ATC-120
TRPV1 (cellular pActivity 7.4) -> PD093168
TRPV1 (cellular pActivity 7.4) -> SB-782443
TRPV1 (cellular pActivity 7.46) -> (E)-Octadec-9-enal
